# GTPase inhibitor activity

Organism: Homo sapiens
Source: Harmonizome dataset GO Molecular Function Annotations 2023
Set type: molecular function
Association: gene-molecular function associations from curated gene annotations
Measurement: association by literature curation

Stops, prevents or reduces the activity of any enzyme that catalyzes the hydrolysis of GTP to GDP and orthophosphate. (Gene Ontology, GO_0005095)

Genes (13):
CDC42SE1, CPEB2, GPS1, GPS2, IPO5, IQGAP1, IQGAP2, PDE6D, RHOH, RNF167, RTKN, SLIT2, TNK2

Link: http://amigo.geneontology.org/amigo/term/GO:0005095
